regulation of hydrogen peroxide metabolic process
Homo sapiens, Harmonizome dataset GO Biological Process Annotations 2015

Any process that modulates the frequency, rate or extent of the chemical reactions and pathways involving hydrogen peroxide. (Gene Ontology, GO_0010310)

Link: http://amigo.geneontology.org/amigo/term/GO:0010310
Set type: biological process

Genes (11):
ZNF205 RAC2 PINK1 HDAC6 MPV17L SNCA NOXO1 HP NOXA1 RAC1 MMP3
